# KP-2

Organism: Homo sapiens
Source: Harmonizome dataset Klijn et al., Nat. Biotechnol., 2015 Cell Line Gene Expression Profiles
Set type: cell line
Association: gene-cell line associations by differential expression of gene across cell lines
Measurement: gene expression by RNA-seq

Human pancreatic cancer cell line of primary pancreatic origin. (BRENDA Tissue and Enzyme Source Ontology, BTO_0003550)

High expression (585):
CRYBG2, OSBPL9, ABHD8, ZNF488, DIAPH3, SRGAP3, SPAG16, CLSTN1, TMEM40, CRPPA, DOCK9, NHSL3, TECR, DRC1, OSBPL3, PCDH1, FBXO44, PHF13, BRAT1, TAB3, NANOS1, FBLN1, SV2A, GATD1, FOXJ2,
FANCI, EOGT, OLFML2A, PDLIM1, CDC42BPG, POLA2, WFDC3, CD109, NPHP1, ALS2CL, PROM2, DNAJB1, CCHCR1, TOMM34, PKD1L2, PNPLA3, RNF208, NPEPPS, GIPC1, MICALL1, PDGFB, RHBDL2, C22orf23, ELFN2, CEMIP2,
KDM3B, CAPN1, PRECSIT, ARL4D, MEN1, TTC12, TRIM32, LYPLA2, NET1, SLC46A1, ABHD12, SEPTIN9, LOC100287896, PIDD1, CMIP, USP28, PKN1, CNOT12, OPRL1, BARD1, MTMR1, COL12A1, PER3, AGRN, EFNA5,
PLAT, AAK1, PPP2R1B, KLHL22, LOC100129534, TLL2, STIM1, CTDSPL, GPC1, EHBP1L1, APOBEC3C, CDC6, CLTRN, ALDH1A3, BEND7, C2CD3, MOB3C, SPATS2L, SYTL1, ENTPD4, FUCA1, OAT, TINAGL1, MORN1, PELI3,
LOC728975, CMTM7, RDM1, CENPS-CORT, MKNK1, DUSP8, LTBP3, COL4A4, ARHGAP42, AGPAT3, PLEKHA7, KIAA1217, ABCA12, PLXNB2, GALNT7, RHBDL3, EXOC6B, DDX60L, CHAF1B, SPEF1, SVIL, SLC2A3, SPATA17, TNK1, CENPS,
GEMIN8, TP73, TBC1D9B, DNAJC15, MIR3936HG, CDC42EP3, EPN3, ARMH3, PDXDC2P, POMT1, CAMK2N1, CDIN1, RXRA, ABLIM3, STX17, FBXO2, AFAP1L2, VWA7, VANGL1, ERGIC1, NCAPD2, PARP4, SLC25A22, MIR4687, CTSH,
WDTC1, ITSN1, ZNF514, DERA, WDR31, INPP4B, ITGB4, STYK1, DAGLA, KIF24, NDFIP2, MOV10, PACSIN3, ARHGAP26, ARRDC1-AS1, ASAP2, LDLRAD2, MKNK1-AS1, HSPG2, WWC1, CTNNBIP1, C1orf159, C6orf47, SMIM5, UNC13D,
PRICKLE4, OSCP1, LBH, EPS8L2, VANGL2, FSIP1, PLEKHG6, AP1B1, CUEDC1, RASSF7, CEMP1, TEF, LMNA, AHDC1, CSTPP1, TKT, BRIP1, TMEM80, MAP3K14, UIMC1, EHMT2, MMRN2, TFDP1, WASF2, CARD10,
PDGFC, AK4, PSMG3-AS1, CFAP45, TGFBR2, FBXL17, HSDL2, LZTS2, SEMA3B, DHX35, LIMK2, DNAI7, TM2D3, DHX29, ZBED5-AS1, TRAK1, BAD, VWA5A, DLG5, NHS, CFAP69, MID1, POLD2, PRAG1, CFAP43,
FANK1, GLIS2, SLCO3A1, ACCS, HDAC3, ETV6, PTGER4, SMC1A, LOXL4, RNF141, RDX, TEAD3, VIPR1, TMEM200B, ZNF384, FAM86FP, UBXN11, VWA8, MYOM1, EFNB2, CAPS, ARHGEF37, PEG10, LINC00673, GTF2F2,
SARM1, IDUA, CHTF8, ZNF592, AMPD3, APOBEC3F, HROB, MINDY4, RASD2, DNAJB12, KLHL3, ERAP1, PPP3CA, SLC15A2, DYSF, RBL1, RAPGEFL1, PHF12, SRRM1, PPL, SUPT20H, RGL3, WIPF2, NCSTN, MLLT6,
BORA, PPP6R2, SLC2A4RG, MEIS2, PKP2, ST13, MED22, LCA5, TRAF4, DEF6, JOSD1, POLDIP3, JADE2, PIGZ, TTYH3, PLB1, ATF6B, FOXC1, KIF23, MAML1, NR2F2, ANKRD65, LHPP, PRKAR2A, TNFRSF21,
MAOA, TMEM201, DUSP14, RNF157-AS1, RCCD1, BRPF3, ZNF133, CENPK, SCAP, GET4, DGCR2, DNAL4, DDX3X, SUN2, CEL, UBL4A, TAPBP, MBNL2, INMT-MINDY4, POLG, DNAJC21, CUL4B, SSH3, MYO19, CYP1A1,
NEURL1B, PICALM, BLCAP, SLC2A1-DT, KRT80, ARSD, TK1, STK24, CLK4, LOC100131132, XPO7, QSER1, PLAAT4, AMOT, LOC100291105, TUG1, DNAAF5, SLC22A5, GLE1, DGCR8, C1orf174, TBC1D3, MELK, CCDC40, UPF1,
LASP1, SLC39A11, SLC22A4, TULP3, DTX4, GPRC5A, CD58, BCAN, FRMD8, ACP7, PGAP2, MFSD2A, ZNF343, TRAPPC2, PLPP1, SFXN5, SEMA3C, RBM38, RASAL2-AS1, TMBIM1, CABIN1, TMPRSS5, PCNA-AS1, IRAG1, FAM13B,
NUP98, IQCE, PER2, FGD3, GALNT12, FAM171B, SH3GL1, ACOT11, UBE2L3, DENND6A, CCNF, IQGAP3, SLC29A3, CDC42BPA, ADGRA3, MMP19, RUNX1, PLAAT3, TNK2, SAMD12, THAP10, OTUD1, C19orf44, MAP3K14-AS1, MACIR,
RASAL2, CABLES2, MAML2, MICALL2, TRIM45, AMDHD2, TRIM33, XRCC1, NF2, KHDC1, BFSP1, UBTD1, DDX11, AUNIP, ARHGAP23, MYEOV, CNKSR1, POLD3, INF2, BAIAP2, PUM1, IQSEC2, RFC3, RIBC1, FANCG,
ZBTB7A, ANK3, PPP1CB, MRTFA, KDM1A, LPCAT2, CELSR1, MBD4, EPS8, LOC100131373, ROR1, CARINH, GAS6-AS1, AP3B1, USP20, SP2, DLG1, CCDC120, TMEM59L, LOC100132215, LOC389906, ARPIN, PIR, YBX3, NF1,
SFMBT1, RALB, AMOTL1, PIR-FIGF, PFKP, PANX2, TMEM184B, REPS2, MKRN2OS, LRRC23, GLB1L2, KDM5C, TEKT4P2, EHBP1, RTL10, USP37, ADGRG4, LDB1, CDC23, FAM86C1P, RB1, RHOBTB3, KBTBD7, HDAC10, PALLD,
PMEPA1, MYO1B, ZNF503, SLC4A3, DEDD, TMTC4, CCDC74A, SORL1, ETAA1, GTF3C4, HOXA3, NR1H3, TSKU, ZNF341, CDCA3, SLC2A12, RPS15, MGC15705, CCNB1, DTX2, EOLA1-DT, SETD2, ZNF548, SLC37A2, RAB11FIP4,
GLUL, TMEM184A, EPB41L1, ITPR3, SPC25, ARHGAP27, FBXL2, MYH16, PPP1R13L, TMEM250, ATP6V1B1, BABAM2, PKP3, LFNG, SOX9, BRCA2, ZNF189, IRF1, ARGLU1, LCOR, MPP3, WDR55, RNF6, SMG9, MED15,
ECE1, MIR555, HMGN2, SLC2A1, PANK1, SDC1, CAST, ATXN7, TOR4A, HNRNPR, OSER1, FHDC1, CYB5B, EHF, RBM14, RIPK4, CFAP210, MATCAP2, TMCO4, BAIAP3, DDX47, SLC23A2, DNAJB2, ERAL1, CARS2,
ATXN10, SLC41A3, DHRS11, PIANP, COL4A3, PIGV, TRIM56, SPACA6, DIS3L, NR1D2, UBASH3B, TTLL9, IKZF2, PHF11, ADGRB2, IFT88, IQCJ-SCHIP1, BBLN, TIAM2, ARHGEF7, MIR1306, SCHIP1, WFS1, FHAD1, WRAP73,
SYTL4, IGFBP7, BHLHE40, HDAC9, CBX7, SH3BP5, ELOVL6, ADGRE5, EVI5L, TNFAIP1

Low expression (972):
ATP2B1, TUBE1, ANAPC5, CNDP2, IFNGR2, KDM7A-DT, KDM7A, BFSP2, CDC40, RPL17-C18orf32, SNORD98, NARS1, SERINC1, XPOT, H3C4, ATP5F1B, AGTPBP1, CHRNB1, C18orf32, TMEM242, RNF146, YBEY, C18ORF21, SLC35A1, CHUK,
NOPCHAP1, MED23, FBXO22, FBXO22-AS1, MTRF1L, LYRM2, CTDP1, RNF41, HERPUD1, MPPE1, HINT3, IMPDH1, DNAJC14, RPL36AL, CFAP418, ARRB2, C19orf53, LOC648987, AFG1L, MGAT2, SERTAD2, MRPL18, SNORD37, MARCHF2, RFK, FBXO33,
ELP2, PRDM12, RARS2, TSTD3P, HSF2, MIP, COLEC11, RTN4IP1, LENG1, NEU1, HYPK, FAHD1, AMN, SCG5, SERF2-C15ORF63, MICOS13, PSAT1, ATP5F1A, FAM229B, TIMM21, MBLAC1, SNX3, CDV3, EMC4, WARS1,
PWP1, SPATS2, MPV17L2, CDC37, LTB, RSL24D1, GTF3C6, WDR25, NFE2, UBXN8, SLC5A4, SF3B5, WDR83OS, EXOSC4, GNPTAB, LSMEM1, JPH4, INHBE, GID4, NPC1, RELCH, UBE3D, BCL6B, ANXA2R, ITPK1,
RNF139, RNASEK-C17orf49, SGMS1, SOD2, INO80B, POLR2K, C17orf107, ATG5, AHSA1, GALK2, PRR13, SSR1, FRA10AC1, DDIT3, GNAT2, SS18, SCD, RPL17, PSMC1, ALKBH1, FERMT3, ASF1A, SLC25A41, PHLDB3, ENTPD5,
PCMT1, TXNL4A, RPL6, BSX, COX6A1, GMPR2, SLC2A5, DAD1, NYAP1, TCP1, BRAP, UBL5, RWDD1, SLC25A11, TINF2, WDR83, RDH11, ZC3H10, PSTPIP1, NOAZFP, MTDH, SRP14, ZNF114, RPL41, ANPEP,
TRAPPC8, RAB3D, STX7, RNF122, HSPA12B, RHCE, H2BC8, THTPA, EIF3G, TAS2R5, HSD17B14, KIAA0586, C22orf15, LOC100130219, PIP4P1, PPARGC1B, UBE2J1, PPIL4, MIR1181, TSPAN18, SYCP3, ZUP1, MDP1, HDHD2, RPL18A,
AFG2B, RNGTT, CHMP5, GRHL3, SEC63, NDUFAF4, VPS33A, CEP68, IFNGR1, FAAHP1, AP5M1, MAP3K7, MIR4712, RMC1, KLF13, NOL7, VWCE, CHRNE, GATC, ATF7, LLPH, NOP10, NEK3, GOPC, PIAS2,
NDUFB9, SWT1, ADAT2, CAMK2A, DDR2, USP31, DNAJC17, RABEP1, CCDC28A, RHEBL1, TIMM44, SULT1A3, ZMYND12, EMC7, MDS2, RASGRP4, RPRD1A, SEPSECS, UBE2Q2, BMP6, ZSCAN30, CHPT1, ABCG5, C18orf54, POLR3B,
C2orf76, SRP54-AS1, SLC17A7, FBXL4, RAB35, RNASEK, MRPL15, IMPA1, DNAJA1, RAB21, UQCC6, PNLDC1, PIK3C3, NREP, AREL1, MT-TW, ESCO1, ENY2, SPRYD4, ARHGAP9, HAUS2, DNAAF2, CDC34, SDHAP3, TULP4,
CCDC59, PROX2, PRADC1, PTDSS1, RIOK1, ITGA7, SNAPC3, SLX1A, RABAC1, LEO1, GDF11, MIR497HG, PPID, KLHDC2, MED13L, HAGHL, MRM3, FKBP11, SLC25A35, COX6C, COX5B, EIF2B2, DDHD1, SLC25A32, MIR1292,
HEATR5A, ARID4A, UBR1, MRPS28, CCT2, WDR7, PEX12, HSPA4L, ZNF271P, MIR3651, NMD3, EPM2A, CRIPT, SERF2, BLOC1S6, CCR10, DIABLO, C8orf33, MEX3C, FAM227B, NDUFAF1, ZNF407-AS1, PRPSAP2, GRIN3A, ARPC3,
ZNF22-AS1, CINP, ZHX1-C8orf76, ZBTB24, HSPBAP1, COL5A3, OIP5-AS1, MBD1, PMM1, CCNC, SLX1A-SULT1A3, BCYRN1, C6orf163, AP4E1, RMDN1, SNORA84, COX11, LOC728613, KDSR, PFDN5, TRIM54, CACNA1A, PAM16, TTC5, GAB2,
TAF4B, PRKD3, GHRL, METAP2, MFAP4, SERPINI1, HIC1, MKLN1-AS, TMEM260, STARD4-AS1, SHMT2, ZBED3-AS1, ZNF821, MTFR1, DENR, RNF34, MRPL13, MAF1, MAP1LC3B, IFI27, DTD2, SEMA6A, IER3IP1, TERF2IP, OTUD6B-AS1,
DERL1, LYSET, AGAP2, UQCRB, MIR632, C8orf76, HCFC1R1, MRPL42, OCEL1, CHURC1, FER1L5, UTP23, SDHAF1, DHRS4-AS1, AKIRIN2, SLC27A5, ARHGEF9, USP15, C12orf43, NRSN2-AS1, BLOC1S5-TXNDC5, SNHG5, RPAIN, DPH1, PUS1,
ZNF394, PEX7, TRAF5, GPN3, MIR1282, CLN3, GMFG, RANGRF, SRPRB, ZBTB10, ZNF557, RPS12, FBN1, MGC72080, RPS27, BACC1, RBFA, INO80B-WBP1, TXNDC5, RAB6B, RPF2, MT-TR, SMIM8, CHURC1-FNTB, KRABD5,
ETFA, CHAC1, FBXO30, THAP8, XXYLT1, NDRG1, IRF9, NIPA2, VKORC1, CGRRF1, PDE2A, ZNF397, KBTBD8, MCMDC2, DDN, GDPD5, SCAF8, DBN1, ALKBH4, PA2G4P4, PNRC1, TRPV1, ATP5MJ, ABHD1, SNHG16,
AGAP2-AS1, CS, MFAP1, SBNO1, NDUFAF6, CLIC4, GP1BA, MRPL54, SNAI3-AS1, RNF125, ZFYVE1, SNORC, IFNAR2, FABP6, DLST, SRSF9, LSS, STYX, RNU2-1, FDX2, RAP1B, VIPAS39, ZCCHC7, DDX24, EBAG9,
EP400P1, FLJ45513, NEDD8-MDP1, TRAK2, PSEN1, PPP1R27, LINC01547, QRSL1, VDAC2, TUFM, VTA1, LOC100506248, ENTPD1, OCIAD1, RNF216P1, CD164, SLC51A, MARS1, AUH, ITGA10, NUP43, LOC100506746, VCPKMT, CYP27A1, MTRES1,
RNF138, ISCU, CYC1, SH2B2, SCAPER, BTBD6, RPL7, TMEM205, ZNF814, UNC5CL, MTMR10, SNORA2C, SNORD58B, PELP1, OVCA2, SGSH, PHF19, CIMIP7, SMAD4, ZNHIT1, SNX31, BAG1, PRDM4, RPS29, PFAS,
MED6, SACS, TSLIG3B, CSRNP2, WASHC5, ZCCHC2, C17orf58, CD320, TRIAP1, PTGES3, RNF10, KPNA5, NKD2, CAMTA2, NUS1, TBC1D15, APBA3, ANKRD46, SNRPE, ZNF24, DCAF13, PAK1IP1, MYL6B, MOAP1, TRIM72,
EAPP, TRAPPC6B, SEC11C, SPAG17, INPP5K, ECE2, EXOC5, SNORD59B, AKAP19, TOMM20L, CEP57L1, ZBED3, VTI1B, ZSCAN21, NAA38, MRPL53, UBE2G2, LSM1, RBM48, ATF1, BCDIN3D-AS1, HTRA2, SPRING1, SNORD58C, MEIOC,
HSPA6, FAM91A1, BORCS6, MIR4800, VPS18, H2BC7, ACOT1, ZNF775, TCF4, HCFC2, TMED1, SIRT6, MED11, ZNF252P-AS1, OSTM1, HBS1L, UQCR11, RAB38, ZEB1, SCART1, RNU2-2, ZNF232, SYNCRIP, SLC25A43, LOC100507557,
SLIRP, WASF1, PPAN-P2RY11, SNORD59A, STAB1, SCML2, RPLP0, TBPL1, ZNF84, RPS2, FAM216A, OST4, TXNL1, DOCK11, NPIPA2, ISCA1, LOC284837, GPAT4, HECTD3, FAM186B, CSPP1, ACOT2, RNF181, UQCRH, BLOC1S5,
PPP3CC, ATP5MC2, BOLA2, DNAJC12, NGDN, SBSPON, RPS17, BCDIN3D, MAPKAPK5, DPY19L3, CNPY2, FLACC1, ASAH2B, SLC35E3, ASPRV1, LOC100652999, LOC652276, CCDC32, NR1I3, KTN1-AS1, PIGH, CRADD, STX2, SLX9, PHACTR1,
ESYT1, RGMB-AS1, R3HDM4, NACA2, MIR4271, CEP162, TSPAN3, NEDD8, SWSAP1, OTUD6B, RPL23AP7, WTAP, ORAI1, SLC25A3, SNRNP35, NFX1, MCM3AP-AS1, PLAGL1, NDUFB6, HDDC2, HNRNPM, RNF167, TPGS2, JPH3, SNORD50A,
SMIM20, PET100, GXYLT1, AFG2A, PPAN, ATP6V1C1, TRIM27, CYP51A1, TMEM33, ZNF34, RSRC2, SLC26A11, GSTM4, NOSIP, THOC6, TAMALIN, APOBEC2, TOMM5, LETMD1, MIR1244-2, AP3S1, SNX16, NUDT17, SLC27A3, HDAC2,
GLT8D2, HELQ, ZDHHC8, KCTD15, SLC60A2, FP6628, LINC00324, SMAD2, KCNJ13, TMEM135, TERF1, DNLZ, AVEN, TAF2, GALK1, SDR39U1, IL27RA, HAX1, PER1, BLOC1S1-RDH5, RAB42, LTV1, MAPKAPK5-AS1, FNTA, PPP1R12A,
RN7SL2, GRIN3B, WDR12, USP3-AS1, LYL1, ZNF407, PAG1, NRL, GSTA4, GCDH, UBALD1, EPG5, ORMDL2, PPP1R2, EEF1AKMT3, SLC22A1, DUSP22, PRR3, PSMD9, GLIDR, ZBTB2, UBE2Q2P1, SEL1L, EIF4B, KLHL28,
IRAK4, PLEKHA4, COX7A2L, APEX1, LOC100507033, MRPS5, RSL1D1, WFDC21P, NSMCE2, AIDA, TMEM65, TIMM29, KLRG1, CA9, EFCAB13, ZFR2, PRKAB1, MRPL47, ZNG1A, PDSS2, SLC15A4, ZNF490, CISD1, LINC01128, RILP,
LOC100130357, TTL, MFN1, COX16, ACTR6, PSMG4, GTF2A1, ZNF696, FECH, TSFM, ECHDC1, PPP1R36, WDR89, SMG1P2, LOC100335030, OS9, SECISBP2L, COX10, REC8, TMEM183BP, ZNF517, PSMC4, LUC7L, KATNA1, ID2,
OSGIN2, FMNL2, RAB2B, FEM1A, ARHGEF2, TP53INP2, LOC284009, ZNF22, CD37, NME4, MED31, NDUFA7, RMDN3, RNF111, COPZ1, DRC2, MYG1, GOLIM4, GCNA, RDH12, TGFB3, C14orf119, CXXC1, KRABD2, EIF2B1,
EID1, ENTPD1-AS1, SUCLG1, IGDCC4, TRAF1, PA2G4, FANCM, TATDN3, PTMA, PAPOLA, SARNP, BLOC1S1, LMBR1L, REV3L, C1D, SHARPIN, POLG2, SNORA29, MYH3, ZNF7, NPIPA3, ZEB1-AS1, CDIPT, NPR3, CCNK,
RLIG1, SGSM2, NUP210L, CCDC175, E2F5, ARL6IP4, HSCB, SEPHS2, GCHFR, DECR1, GTF2A2, TARBP2, ERC1, CEP170, FARSA, RSAD1, IGFALS, ACVR2A, RNF7, TMEM64, GLUD2, REPIN1, FCF1, CCDC112, LMAN1,
ERP29, GADD45GIP1, LOC100506282, LSG1, PLD6, ZNF252P, SMIM13, PRXL2C, DNAJB6, DDX55, METTL21A, BTBD19, RBM45, SNX14, APLN, SYNJ2BP-COX16, PDCL3, DYM, DORIP1, TMEM81, DHRS4, USP30, SLC2A13, SESN1, DVL2,
MTHFD1L, ZNF622, ERH, ZCCHC8, ZNF292, RAN, ZFP1, CHCHD10, ZNF669, SLC35B3, SNORA72, APOC1, CARM1, CCNB1IP1, PIGB, ATG4D, DCTN2, CPSF2, NHP2, SGTB, PARPBP, ERICH1, NAB2, TIMM17A, BAZ1A,
FBXL12, ZFP36L2, CATSPERD, IBTK, PITPNA-AS1, AQP6, PDE4B, WRNIP1, NDUFB5, NXPE3, MYLK3, COMMD5, YAF2, OXA1L, LINC01023, GOLGA5, PYCR3, IMPA2, RRS1, LONP1, MXD4, ATP23, MIR4658, PPFIBP2, USP3,
INO80E, LINC02878, H1-10-AS1, FBXO10, USP50, SNORD68, GTF2H2C, DNAJA3, SLC39A5, MRPL34, MC1R, MAP3K12, DDX28, ABTB1, NOL6, MCCD1, PPHLN1, MAP1LC3B2, C1QL4, RBIS, TXNDC17, SNHG6, RINL, ATP6AP1L, LONRF1,
ASNSD1, NDUFB8, PEX3, BPHL, TMEM50B, ST3GAL2, MDN1, TRIR, MUC6, PIN1, KLHL24, GPX4, HNF1A, MSANTD2, EXOC3-AS1, ACAD10, SOD1, ANAPC7, MTCL3, FARS2, MLEC
